Gene set: adrenal gland
Species: Mus musculus
Database: Enrichr library Mouse Gene Atlas
Set type: genes expressed above or below average in a tissue or tissue sample
Resource: http://biogps.org/downloads/

Genes (245):
130004C03, 1500009L16Rik, 2010003K10Rik, 2210016H18Rik, 2310066F23Rik, 2900072G11Rik, 2900092N22Rik, 4632418H02Rik, 4930426D05Rik, 4931406H21Rik, 4933411D12Rik, 5330406M23Rik, 5330430B06Rik, 5430417C01RIK, 5730406G12Rik, 5730407I07Rik, 6030422H21Rik, 6720420G18Rik, 6720454L07Rik, 6720477C19Rik, 8030431A06RIK, 9430029E18Rik, 9530025H10Rik, A130038J17Rik, A530020G20Rik,
A730059M13Rik, AA415437, Abcb1b, Abhd4, Acly, Acvr1, Adamts9, Adck5, Adora1, Agtr1a, Agtr1b, AI120166, AI225934, AI462521, Aifm2, Akr1b10, Akr1b7, Akr1cl, Alas1, Aldh2, Amn1, Ankrd52, Arih1, Atad2b, Atxn7,
AU021025, B230334L07Rik, B930068K11Rik, Baz1b, BC029722, BC031353, Bmp7, Brd8, Btnl9, C030026M15Rik, C80258, Cacna1c, Cacna1h, Cacna2d1, Cbx4, Ccbe1, Ccnl2, Cd151, Cfap61, Chga, Chgb, Cklf, Clasp2, Cobll1, Coq10b,
Cox16, Cpeb4, Crem, Crls1, Cwf19l2, Cyp11a1, Cyp11b1, Cyp11b2, Cyp21a1, D030041H20RIK, D13Ertd666e, D230019N24Rik, D2Ertd93e, D330013E07Rik, Dbh, Dhcr7, Dhdh, Dlc1, Dlg1, E330017L17Rik, Efhd1, Elovl5, Emcn, Entpd4, Eogt,
Eprs1, Eral1, Ern1, Exoc3l2, Fads1, Fads2, Fads6, Fahd2a, Fam117b, Fasn, Fdx1, Fdxr, Fgfr2, Fosl2, GM2818, Gm32819, GM3426, Gm6211, Gramd1b, Greb1, Gsg1l, Hacd3, Hao2, Hemk2, Herc4,
Hes6, Hoxb5os, Hoxb6, Hoxb9, Hsd3b1, Ifi27, Insyn2a, Iscu, Itga9, Kcnk3, Kcnk9, Kcnn2, Kif5b, Klhdc8a, Lamc3, Lbx2, Ldaf1, Lmln, LOC100502829, LOC100504701, LOC552876, Lonp1, Ltbp3, Malat1, Man2c1,
Map2k5, Marf1, Mast4, Mc2r, Meis2, Mgarp, Mob4, Mrap, Msmo1, Myo7a, Nbeal1, Ndst1, Nek5, Nfat5, Nfx1, Nisch, Npr1, Nr2f2, Nr4a1, Nr4a2, Nr5a1, Ocrl, Odad1, Pbx1, Pbx3,
Pcsk5, Per2, Phf20, Plod2, Plxnb1, Pnmt, Ppm1a, Prdm11, Prdx3, Prss35, Rabl6, Ralgapa1, Raph1, Rc3h2, Rerg, Rgs11, Rgs2, Ric3, Rims2, Rims4, Riok2, Rmdn2, Rnf181, Robo1, Samsn1,
Scarb1, Sema5b, Senp6, Shh, Sik1, Simc1, Slc25a3, Slc25a30, Slc27a3, Slc35d3, Slc6a4, Smoc1, Spag9, Srcap, Srd5a2, Srrm2, St3gal5, Star, Steap2, Tatdn1, Tbx3, Me1, Tesc, Tfdp2, Th,
Tle2, Tmem200a, Tmem250, Tmem35a, Trank1, Trim41, Trmt11, Trp53bp1, Txn2, Usp19, Usp27x, Vegfa, Vps37b, Washc2, Zbtb21, Zbtb38, Zfhx3, Zfp346, Zfr, Zmym4
